Organism: Homo sapiens
Source: DSigDB
Evidence: text mining of abstracts

Genes named with it (12):
- GJA1 (gap junction protein alpha 1): PMID 20969729, 22138732, 22138732, 22577485, 22577485, 21967230
- SCN5A (sodium voltage-gated channel alpha subunit 5): PMID 23416167, 22014185, 23428507, 23428507, 24879869, 23831210
- TRPM2 (transient receptor potential cation channel subfamily M member 2): PMID 21900507, 23371039, 21486760, 21512734, 24492610, 22646516
- TRPC6 (transient receptor potential cation channel subfamily C member 6): PMID 23652155, 22480423, 21663732, 21586701, 21562303, 20482247
- TYRP1 (tyrosinase related protein 1): PMID 22785252, 22480423, 20064552, 21663732, 21663732, 21586701
- ATP8A2 (ATPase phospholipid transporting 8A2): PMID 19890993, 21536256, 24189413, 24492610, 22230350, 24744896
- TRPC4 (transient receptor potential cation channel subfamily C member 4): PMID 23632082, 22480423, 21663732, 21586701, 22285229, 21179559
- HSD17B1 (hydroxysteroid 17-beta dehydrogenase 1): PMID 22507964, 22507964, 19896525, 21123164, 21851338, 22263837
- TRPC5 (transient receptor potential cation channel subfamily C member 5): PMID 23652155, 22480423, 21586701, 22285229, 21753024, 21753024
- SLC25A20 (solute carrier family 25 member 20): PMID 20724367, 21512734, 19732136, 23831210, 20482247, 21967230
- PRDX2 (peroxiredoxin 2): PMID 21512734, 22441675, 23599652, 20933582, 21140288, 21562303
- PANX1 (pannexin 1): PMID 21536256, 24744896, 24744896, 23499662, 24733048

Compound: flufenamic acid
